Compound: ICI-118551
Species: Homo sapiens
Database: DSigDB
Evidence: PubChem bioassay activity

Targets (1):
- TDP1 (tyrosyl-DNA phosphodiesterase 1): Potency 20.5962 uM
